Heme Signaling R-HSA-9707616
Homo sapiens, Enrichr library Reactome 2022

Set type: genes taking part in a curated pathway
Resource: https://reactome.org/download-data

Genes (45):
APOA1, APOB, BMAL1, BRIP1, CARM1, CHD9, CLEC1B, CLOCK, CREB1, CREBBP, CRTC1, CRTC2, CRTC3, EP300, GDNF, HBA1, HDAC3, HELZ2, HMOX1, LIN9, LY96, MAFK, MBD4, MEF2C, MEF2D,
NCOA1, NCOA2, NCOA6, NCOR1, NFE2L2, NPAS2, NR1D1, NRIP1, PPARA, PPARGC1A, RNASE12, RORA, RXRA, SIRT1, SLC46A1, SMARCD3, TBL1X, TBL1XR1, TLR4, XPO1
